Organism: Homo sapiens
Source: Harmonizome dataset HMDB Metabolites of Enzymes
Set type: metabolite
Association: protein-metabolite associations by manual literature curation
Measurement: association by literature curation

Genes (34):
APOA1, APOA4, APOA5, APOB, APOC3, APOE, CD36, CEL, CES1, CETP, CPT1A, CPT1B, CPT2, DGAT1, DGAT2, LIPA, LIPC, LIPE, LIPF, LIPG, LPL, MGLL, MOGAT1, MOGAT2, MOGAT3,
MTTP, P4HB, PLB1, PNLIP, PNLIPRP1, PNLIPRP2, PNPLA3, PNPLA4, SLC27A1

Set: TG(20:4(5Z,8Z,11Z,14Z)/18:4(6Z,9Z,12Z,15Z)/22:6(4Z,7Z,10Z,13Z,16Z,19Z))
Link: http://www.hmdb.ca/metabolites/HMDB54285
